ULK1 (Homo sapiens): relations recorded in MSigDB transcription factor motif sets

ULK1 has its expression controlled by FOXA1; FOXC1; FOXD1; FOXF2; FOXO1; FOXO3; FOXO4; JUN; MAZ; SP1; SRY; ZEB1.